metallocarboxypeptidase activity
Mus musculus, Gene Ontology annotations

Catalysis of the hydrolysis of a single C-terminal amino acid residue from a polypeptide chain by a mechanism in which water acts as a nucleophile, one or two metal ions hold the water molecule in place, and charged amino acid side chains are ligands for the metal ions.

Identifier: GO:0004181
Parent terms: is a carboxypeptidase activity; is a metalloexopeptidase activity
Child terms with annotated genes: tubulin-tyrosine carboxypeptidase activity (3)
Aspect: molecular function
Evidence codes: IBA biological aspect of ancestor; IDA direct assay; IEA electronic annotation; IGI genetic interaction; IMP mutant phenotype; ISO sequence orthology; ISS sequence or structural similarity; TAS traceable author statement

Genes annotated directly (20):
- Cpz (carboxypeptidase Z): enables, TAS PMID:11287206; IEA; IBA
- Prep (prolyl endopeptidase): enables, IMP (part of angiotensin maturation; occurs in extracellular region) PMID:27649628
- Mme (membrane metallo endopeptidase): enables, IMP (occurs in islets of Langerhans; occurs in extracellular region) PMID:28559246; IMP (part of angiotensin maturation; occurs in islets of Langerhans; occurs in extracellular region) PMID:28559246
- Ace (angiotensin I converting enzyme): enables, IDA (part of angiotensin maturation; occurs in extracellular region) PMID:18158355; IDA (part of angiotensin maturation; occurs in metanephros; occurs in extracellular region) PMID:27649628
- Vash2 (vasohibin 2): enables, IDA PMID:29146868; IMP PMID:31324789; IEA; ISO
- Cpb1 (carboxypeptidase B1): enables, IEA; ISO
- Agbl2 (ATP/GTP binding protein-like 2): enables, IDA PMID:25103237; IMP PMID:25103237; TAS; IEA; 1 more
- Naalad2 (N-acetylated alpha-linked acidic dipeptidase 2): enables, IEA
- Agbl4 (ATP/GTP binding protein-like 4): enables, IDA PMID:21074048; IMP PMID:21074048; IDA PMID:25103237; IMP PMID:26829768; 4 more
- Ace2 (angiotensin converting enzyme 2): enables, IDA (part of angiotensin maturation) PMID:18263657; IDA (part of angiotensin maturation) PMID:20357030; IGI with UniProtKB:Q9BYF1 (part of angiotensin maturation) PMID:23462816
- Folh1 (folate hydrolase 1): enables, IEA; ISO
- Prcp (prolylcarboxypeptidase (angiotensinase C)): enables, IMP (part of angiotensin maturation; occurs in metanephros; occurs in extracellular region) PMID:27649628
- Agbl3 (ATP/GTP binding protein-like 3): enables, IDA PMID:25103237; IMP PMID:25103237; TAS; IEA; 2 more
- Agtpbp1 (ATP/GTP binding protein 1): enables, IDA PMID:21074048; IMP PMID:21074048; IDA PMID:22170066; IDA PMID:25103237; 6 more
- Matcap1 (microtubule associated tyrosine carboxypeptidase 1): enables, ISS; IEA; ISO
- Cpa3 (carboxypeptidase A3, mast cell): enables, IMP (part of angiotensin maturation; occurs in extracellular region) PMID:15173164; IEA; IBA; ISO PMID:31466718
- Cpe (carboxypeptidase E): enables, IMP (part of insulin processing; occurs in secretory granule) PMID:9348219; IEA; IBA
- Vash1 (vasohibin 1): enables, IDA PMID:29146868; IEA; ISO
- Agbl1 (ATP/GTP binding protein-like 1): enables, IDA PMID:21074048; IMP PMID:21074048; IDA PMID:25103237; TAS; 2 more
- Agbl5 (ATP/GTP binding protein-like 5): enables, IDA PMID:20519502; IDA PMID:21074048; IMP PMID:21074048; IDA PMID:24022482; 6 more

Genes annotated directly: enables, IEA; ISS; IBA; ISO (4):
- Cpa4 (carboxypeptidase A4)
- Cpa2 (carboxypeptidase A2, pancreatic)
- Cpa1 (carboxypeptidase A1, pancreatic)
- Cpd (carboxypeptidase D)

Genes annotated directly: enables, IEA; IBA (5):
Cpa5, Cpa6, Cpb2, Cpm, Cpn1

Shown not to apply (1):
- Aebp1 (AE binding protein 1): enables, IBA
